Organism: Homo sapiens
Source: Human Phenotype Ontology gene annotations

Genes with this phenotype in their diseases (2):
- GNB2 (G protein subunit beta 2): neurodevelopmental disorder with hypotonia and dysmorphic facies (OMIM:619503, 1/1)
- LGI4 (leucine rich repeat LGI family member 4): arthrogryposis multiplex congenita 1, neurogenic, with myelin defect (OMIM:617468, 1/1)

Phenotype: Internally rotated shoulders
Identifier: HP:0006659
Parent terms: is a Abnormal shoulder morphology
